# Chronic granulomatous disease

Organism: Homo sapiens
Source: Human Protein Atlas

Genes (6):
- CYBB (cytochrome b-245 beta chain)
- CYBA (cytochrome b-245 alpha chain)
- NCF1 (neutrophil cytosolic factor 1)
- NCF2 (neutrophil cytosolic factor 2)
- NCF4 (neutrophil cytosolic factor 4)
- CYBC1 (cytochrome b-245 chaperone 1)
